Organism: Homo sapiens
Source: TFLink, small- and large-scale evidence

Targets (3032):
AAK1, AAMDC, AAR2, AARS2, ABCA2, ABCA5, ABCB8, ABCC8, ABCD1, ABCE1, ABCF3, ABHD12, ABHD16A, ABHD6, ABITRAM, ABL2, ABLIM2, ABT1, ABTB2, ACACA, ACAD10, ACAD9, ACAP3, ACBD3, ACBD4,
ACBD6, ACD, ACHE, ACKR2, ACOT13, ACP2, ACSL6, ACTL6B, ACTMAP, ACTN2, ACTN3, ACVR2A, ACVRL1, ADA, ADAM15, ADAM29, ADAMTS14, ADAMTS3, ADAMTSL4, ADAMTSL5, ADAP2, ADAR, ADARB1, ADAT2, ADCY7,
ADCYAP1, ADD1, ADGRB1, ADGRB3, ADGRD2, ADGRF3, ADGRG1, ADH5, ADHFE1, ADIPOR1, ADIRF, AFDN, AFG1L, AFG3L2, AGAP3, AGPAT1, AGPAT5, AGPS, AHCTF1, AHSA2P, AIF1L, AIG1, AIMP1, AJUBA, AK2,
AKAIN1, AKAP10, AKAP3, AKR1A1, AKR1B15, AKR1C3, AKR1C4, AKR1D1, AKR7A2, ALB, ALDH1B1, ALDH5A1, ALG12, ALG3, ALG8, ALKBH1, ALKBH2, ALKBH3, ALKBH6, ALKBH7, ALOX12, ALPK1, AMPD3, ANAPC10, ANAPC11,
ANGPTL4, ANK1, ANKDD1B, ANKHD1, ANKHD1-EIF4EBP3, ANKIB1, ANKRD11, ANKRD13A, ANKRD13B, ANKRD13C, ANKRD13D, ANKRD16, ANKRD17, ANKRD23, ANKRD24, ANKRD28, ANKRD37, ANKRD40, ANKRD42, ANKRD50, ANKRD65, ANKS1A, ANO8, ANTKMT, ANTXRL,
ANXA1, ANXA11, ANXA2R, ANXA5, AP1S2, AP3B1, AP3B2, AP4B1, AP5M1, APBB1, APBB3, APC, APC2, APEX2, APLP2, APOE, APOM, AQP3, AQR, ARF6, ARFGEF2, ARFIP2, ARHGAP1, ARHGAP30, ARHGEF1,
ARHGEF26, ARHGEF37, ARID1A, ARID3A, ARID3B, ARID4B, ARIH1, ARL16, ARL2, ARL2-SNX15, ARL4A, ARL6IP6, ARMC5, ARPC4, ARPC4-TTLL3, ARPC5L, ARRB1, ARRDC3, ARSA, ART4, ASAP2, ASAP3, ASH2L, ASIC4, ASL,
ASPHD1, ATAD2B, ATAD3C, ATAD5, ATCAY, ATF1, ATF4, ATF6, ATF6B, ATF7IP2, ATG10, ATG2A, ATG4B, ATG4D, ATG9B, ATL2, ATOH8, ATOX1, ATP11A, ATP13A2, ATP13A4, ATP1A3, ATP23, ATP2B4, ATP5PF,
ATP6AP1L, ATP6V0E2, ATP6V1B2, ATP6V1D, ATP6V1F, ATP6V1G2-DDX39B, ATPSCKMT, ATRAID, ATRN, ATXN7, ATXN7L2, AUNIP, AUP1, AVL9, AXIN2, B3GALT6, B3GNT2, B3GNT3, B4GALNT4, B9D2, BAG2, BAG6, BAHCC1, BANF1, BAP18,
BARHL1, BATF2, BBIP1, BBLN, BCAP29, BCAS2, BCAT1, BCCIP, BCL10, BCL2L2, BCL3, BCL6, BCL7B, BCL7C, BCL9, BCLAF1, BCR, BDNF, BET1L, BHLHE40, BICD2, BICDL1, BICRAL, BKGD, BLOC1S6,
BLTP2, BLTP3B, BLVRB, BMI1, BMS1, BNIP2, BOD1L1, BORCS8, BPGM, BPNT1, BRAF, BRAT1, BRD4, BRD7, BRF2, BRINP1, BROX, BRSK1, BSDC1, BSG, BSN, BST2, BSX, BTBD19, BTBD2,
BTD, BTF3, BTG2, BTK, BTN2A1, BTN2A2, BUB1, BUD13, BUD23, BUD31, BYSL, BZW2, C10orf71, C11orf21, C11orf71, C11orf98, C14orf119, C16orf95, C17orf58, C17orf75, C19orf25, C19orf38, C19orf73, C19orf85, C1orf74,
C1QL1, C1QL4, C2CD2, C2CD3, C2orf92, C3orf18, C4orf33, C4orf46, C6orf47, C6orf52, C6orf62, C8orf33, C8orf44, C8orf88, C9orf43, CA10, CA11, CACNA1F, CACNG2, CACNG3, CACNG7, CACTIN, CADPS, CAGE1, CALB1,
CALHM2, CALM1, CALM2, CALM3, CALU, CALY, CAMK1, CAMK2N2, CAMSAP1, CAND2, CAP1, CAPN15, CAPZA1, CARD19, CARD8, CARF, CARHSP1, CARTPT, CASC3, CASKIN1, CASKIN2, CASP10, CASP3, CASP6, CASS4,
CATSPERD, CBFA2T3, CBFB, CBLB, CBX5, CBX8, CCAR2, CCDC106, CCDC116, CCDC13, CCDC136, CCDC137, CCDC15, CCDC159, CCDC169, CCDC187, CCDC194, CCDC22, CCDC43, CCDC59, CCDC6, CCDC71, CCDC71L, CCDC78, CCDC82,
CCDC83, CCDC85B, CCDC87, CCDC92, CCDC97, CCL25, CCL27, CCN1, CCND2, CCND3, CCNE2, CCNG2, CCNI, CCRL2, CCSER2, CD164, CD2AP, CD55, CD58, CD59, CD99L2, CDADC1, CDAN1, CDC123, CDC20,
CDC25B, CDC26, CDC37, CDC42, CDC42BPG, CDC42EP5, CDC42SE1, CDC45, CDC50A, CDC5L, CDC7, CDC73, CDCA2, CDCA7, CDCA7L, CDCA8, CDH23, CDK1, CDK5, CDK5R1, CDK5RAP1, CDK5RAP2, CDK6, CDKAL1, CDKN2C,
CEACAM18, CEACAM5, CEACAM7, CELF1, CELF3, CELF6, CELSR2, CELSR3, CENATAC, CENPB, CENPH, CENPI, CENPL, CENPN, CENPO, CENPP, CENPT, CEP131, CEP170B, CEP192, CEP350, CEP72, CEP85L, CERS2, CFAP20,
CFAP206, CFAP210, CFAP221, CFAP298, CFAP298-TCP10L, CFAP418, CFAP45, CFAP57, CFAP68, CFLAR, CHAT, CHCHD2, CHCHD4, CHCHD5, CHCT1, CHD1L, CHD2, CHD9, CHGB, CHIC2, CHKA, CHKB, CHMP1A, CHMP2B, CHMP3,
CHORDC1, CHPF, CHRAC1, CHRM4, CHRNA4, CHRNB2, CHST10, CHST12, CHST2, CHST8, CIAO1, CIAO2A, CIB2, CIMIP5, CIP2A, CIPC, CIROP, CISD1, CISD2, CISD3, CITED2, CIZ1, CKS1B, CLASP1, CLASRP,
CLCN2, CLCN3, CLCN6, CLDN15, CLDN6, CLEC10A, CLIC1, CLIP1, CLIP2, CLK1, CLK2, CLK3, CLN8, CLSTN3, CLTCL1, CMC2, CMIP, CMPK1, CMTM3, CNGA4, CNIH2, CNIH3, CNKSR3, CNN1, CNOT2,
CNOT3, CNOT7, CNP, CNPPD1, CNRIP1, CNTD1, CNTNAP2, CNTNAP5, CNTRL, COA5, COA6, COG1, COG8, COL16A1, COL4A5, COL4A6, COL5A3, COL6A1, COL7A1, COL8A2, COLGALT1, COMMD1, COMMD5, COMT, COP1,
COPG1, COPS6, COPS7B, COPZ1, COQ4, CORO1B, CORO7, COX10, COX14, COX16, COX20, COX7C, COXFA4, CPEB1, CPLX1, CPLX2, CPLX3, CPS1, CPSF4, CRB2, CREB3, CREB3L4, CRIP2, CRKL, CRMP1,
CRPPA, CRTAP, CRTC1, CRYBA2, CRYBB1, CRYZ, CS, CSAD, CSE1L, CSF1R, CSK, CSNK1E, CSNK2B, CSPP1, CSTF1, CSTF2, CSTF2T, CTC1, CTCF, CTDNEP1, CTDSP1, CTDSP2, CTF1, CTPS1, CTSC,
CTSZ, CTTN, CTXN2, CUL1, CUL2, CUTA, CUX1, CWC27, CXCL2, CXorf65, CYB561, CYB561A3, CYB5R1, CYB5R4, CYBA, CYBC1, CYP2E1, CYP4V2, CYTH1, DACT3, DAND5, DAO, DAP, DAPK3, DARS2,
DAXX, DAZAP1, DAZAP2, DBF4, DBF4B, DBNDD1, DBP, DBR1, DCAF10, DCAF11, DCAF13, DCAF16, DCAF6, DCAF7, DCBLD2, DCHS1, DCLRE1A, DCP1B, DCTN6, DDB1, DDIT3, DDIT4, DDN, DDX18, DDX19A,
DDX25, DDX31, DDX39B, DDX52, DDX54, DDX55, DDX59, DDX6, DECR1, DEDD, DEDD2, DEPDC1B, DERL2, DFFA, DFFB, DGCR2, DGCR6L, DGCR8, DGKA, DGKD, DHFR, DHRS3, DHX29, DHX35, DHX38,
DHX40, DIABLO, DIMT1, DIO1, DIP2A, DIRAS1, DIS3L, DIS3L2, DISP2, DISP3, DLG4, DLX1, DLX2, DMAP1, DMWD, DMXL2, DNAAF10, DNAAF3, DNAAF5, DNAAF6, DNAI4, DNAJA2, DNAJA3, DNAJB11, DNAJB5,
DNAJB9, DNAJC2, DNAJC3, DNAJC30, DNER, DNM1, DNM3, DNMT3A, DNMT3B, DOCK4, DOCK7, DONSON, DPAGT1, DPF1, DPH2, DPH6, DPP3, DPP9, DPY19L3, DPY19L4, DPYSL4, DRAXIN, DRC5, DRC9, DRD2,
DRD3, DRGX, DROSHA, DSCC1, DSCR8, DUS1L, DUSP1, DUSP13B, DUSP19, DUSP22, DUSP28, DUSP7, DUSP8, DUT, DVL3, DXO, DYNC2I2, DYNLT4, DYRK1A, DYRK2, E2F3, E2F4, E2F5, E2F6, E2F8,
EBI3, ECE1, ECHDC1, ECI2, ECM1, ECSIT, EDF1, EDRF1, EEA1, EED, EEF1AKMT2, EEF1AKMT4-ECE2, EEIG2, EFCAB13, EFCAB7, EFHB, EFHC2, EFNA1, EGR1, EGR4, EHBP1L1, EIF1AD, EIF2A, EIF2B5, EIF2S1,
EIF3J, EIF4A2, EIF4EBP2, EIF4G2, EIF4G3, EIF4H, EIF5A2, EIF6, ELAC1, ELAPOR2, ELAVL3, ELF1, ELF2, ELL, ELL2, ELMOD3, ELOVL1, ELOVL6, ELP2, EMC1, EMC9, EME1, EML2, ENKUR, ENO1,
ENTPD7, EOGT, EPB41, EPB41L5, EPB42, EPC1, EPC2, EPHA10, EPHB4, EPHB6, EPHX2, EPM2AIP1, EPPK1, EPS15, EPS15L1, ERBIN, ERCC1, ERCC6, ERFL, ERH, ERMAP, ERMARD, ESRRA, ESYT1, ETFA,
ETFB, ETFDH, ETS2, ETV1, ETV3, EVA1B, EVI5L, EWSR1, EXD1, EXD2, EXOC3, EXOC3L1, EXOC3L4, EXOSC4, EZH2, F11R, FAH, FAM114A2, FAM120A, FAM120AOS, FAM124B, FAM133B, FAM161B, FAM162B, FAM168B,
FAM174B, FAM174C, FAM20B, FAM216A, FAM219B, FAM228B, FAM229A, FAM229B, FAM237A, FAM47E, FAM53C, FAM76B, FAM78B, FAM89A, FANCA, FAR1, FARS2, FASTK, FAXDC2, FBL, FBLL1, FBLN2, FBXL15, FBXL17, FBXL19,
FBXL5, FBXO15, FBXO41, FBXO42, FBXO45, FBXW8, FCHO1, FCHO2, FCHSD2, FCMR, FDPS, FDXR, FECH, FEM1B, FEM1C, FERD3L, FERRY3, FGF18, FGF22, FGF5, FGFR4, FHDC1, FHL3, FIBP, FICD,
FKBP5, FKBP7, FKRP, FKSG49, FKSG62, FLOT1, FMC1, FNDC10, FNDC4, FNDC8, FOS, FOSL2, FOXA3, FOXJ1, FOXM1, FOXO4, FOXP4, FOXS1, FRS2, FRS3, FSAF1, FSCN1, FTH1, FTL, FUBP3,
FUCA2, FUOM, FXYD5, FXYD7, FYRD1, FZD1, FZD2, FZD4, FZD7, FZD9, G6PD, GAB1, GABARAP, GABARAPL2, GABBR2, GABPB2, GALNT11, GALNT4, GALNT5, GALNT7, GATB, GBA1, GCH1, GCKR, GCSH,
GDA, GDAP1, GDAP1L1, GDAP2, GDF11, GDF15, GEMIN8, GET3, GFI1B, GFM1, GFM2, GFPT2, GFY, GGCX, GGT1, GHITM, GHSR, GID8, GIGYF1, GIMD1, GINM1, GIPC1, GIPR, GIT1, GJA10,
GJC1, GLB1, GLO1, GLRA1, GLRA2, GLRA3, GMEB1, GMEB2, GMFB, GMFG, GMNN, GMPR, GNA12, GNA13, GNAI2, GNAQ, GNAS, GNAT2, GNB2, GNB4, GNG3, GNG5, GNL1, GNL3L, GNPAT,
GNPDA1, GOLGA2, GOLGA5, GOLGA7B, GOLGA8B, GOLIM4, GOLPH3, GORAB, GOSR2, GP1BB, GPATCH11, GPATCH2L, GPATCH4, GPBP1, GPBP1L1, GPN2, GPN3, GPR108, GPR137, GPR148, GPR155, GPR158, GPR176, GPR19, GPR3,
GPR35, GPR6, GPRIN1, GPSM3, GRIK2, GRIN1, GRM1, GRM2, GRM8, GSE1, GSR, GSTCD, GSX1, GTF2H4, GTF2H5, GTF3A, GTF3C1, GTF3C2, GTPBP2, GUCD1, GUCY1A2, GUK1, GULP1, GVQW3, GXYLT1,
GXYLT2, H1-0, H2AC11, H2AC21, H2AZ1, H2AZ2, H2BC13, H2BC15, H2BC17, H2BC21, H2BC26, H2BC5, H2BC9, H3C1, H4C1, H6PD, HACD2, HADHA, HAPSTR1, HARS2, HAUS8, HBA1, HBP1, HCFC1, HCN2,
HCN3, HDAC1, HDAC3, HDAC5, HDAC6, HDAC8, HDDC2, HDDC3, HEATR1, HEBP2, HECTD3, HEMK1, HES2, HES7, HEXA, HEXD, HEXIM1, HFM1, HGSNAT, HHATL, HHEX, HIGD2A, HILPDA, HIP1, HIVEP1,
HJURP, HJV, HK2, HLA-DMA, HLTF, HMGA1, HMGB2, HMGN1, HMGN2, HMGN4, HMGXB4, HMMR, HMX3, HNRNPA1, HNRNPA3, HNRNPAB, HNRNPD, HNRNPF, HNRNPH2, HNRNPH3, HNRNPL, HNRNPM, HNRNPR, HNRNPU, HNRNPUL2,
HNRNPUL2-BSCL2, HOOK3, HOXC5, HP1BP3, HPCA, HPS1, HPS4, HRC, HRH3, HS2ST1, HS3ST2, HSD17B6, HSDL2, HSPA1A, HSPA1B, HSPA8, HSPB1, HSPBAP1, HSPBP1, HSPG2, HTR1A, HTR5A, HTRA2, HUS1, HYCC2,
HYPK, IARS1, IBA57, IBTK, ICAM1, ICAM5, ICMT, ID1, IDI1, IDUA, IFI30, IFI6, IFIT1B, IFT25, IFT46, IFT54, IFT56, IGF1R, IGF2BP1, IGF2BP2, IGF2BP3, IGFL4, IGLV2-33, IGSF10, IKBIP,
IKBKB, IL10RA, IL10RB, IL13RA1, IL18BP, IL1R1, IL40, IL4I1, IL5, IL5RA, IL6, IL6ST, IMP4, IMPDH1, INAFM1, ING2, ING3, INO80B, INO80B-WBP1, INO80C, INSIG1, INSM2, INSRR, INTS1, INTS13,
INTS14, INTS4, IPMK, IPO11, IPO13, IPO8, IQCN, IQGAP2, IRAK1BP1, IRF2, IRX5, ISCA1, ISCU, ISG20L2, ISY1, ITGA2B, ITK, ITM2C, ITPKC, ITPR3, IVNS1ABP, IZUMO1, JAK1, JAK2, JARID2,
JKAMP, JMJD1C, JMJD7, JSRP1, JUN, JUND, KANTR, KARS1, KASH5, KAT2B, KAT7, KATNB1, KBTBD4, KCMF1, KCNB1, KCNC1, KCNC3, KCNC4, KCNE5, KCNH2, KCNH3, KCNH4, KCNH6, KCNH7, KCNK1,
KCNK12, KCNK3, KCNK5, KCNN4, KCNQ2, KCNS2, KCTD10, KCTD11, KCTD19, KCTD9, KDM1B, KDM2B, KDM3A, KDM4A, KDM5C, KDM7A, KEAP1, KEL, KHDRBS1, KHDRBS3, KIAA0319L, KIAA0753, KIAA1958, KIF18B, KIF26B,
KIF2A, KIF9, KIN, KLF1, KLF11, KLHDC4, KLHDC9, KLHL17, KLHL18, KLHL20, KLHL21, KLHL22, KLHL27, KLK13, KLRC1, KMT2A, KMT2B, KMT2D, KMT2E, KMT5C, KPNA4, KPNA6, KPNB1, KRABD3, KREMEN2,
KRI1, KRR1, KRT10, KRT10-AS1, KRT18, KRT3, KRT33A, KRT86, KSR1, KTI12, KYAT3, LACTB, LACTB2, LAMTOR1, LAMTOR2, LAMTOR4, LAMTOR5, LANCL1, LAP3, LARP7, LASP1, LBHD1, LCMT1, LCOR, LCTL,
LDHA, LDLRAP1, LEMD1, LEPR, LEPROT, LEPROTL1, LETM2, LGI4, LHFPL4, LHFPL5, LIAS, LIG3, LIMS1, LIN28A, LIN7B, LIN9, LMBR1, LMF2, LMLN, LMO2, LNPEP, LNPK, LOC112694756, LPXN, LRG1,
LRGUK, LRP11, LRP2BP, LRP6, LRPPRC, LRR1, LRRC20, LRRC24, LRRC27, LRRC28, LRRC36, LRRC37A3, LRRC41, LRRC42, LRRC46, LRRC57, LRRC58, LRRC74B, LRRC8B, LRRC8E, LRSAM1, LRWD1, LSG1, LSM14B, LSM7,
LSM8, LSR, LTBP1, LTBP3, LTBP4, LY6E, LYN, LYPLA2, LZIC, LZTR1, MACF1, MACROD1, MAD1L1, MAD2L1BP, MADCAM1, MAF1, MAGEB2, MAN1A1, MAN1A2, MAN2A2, MAN2C1, MANEA, MANEAL, MAP1A, MAP2K2,
MAP3K1, MAP3K4, MAP4, MAP4K1, MAP4K5, MAPDA, MAPK1, MAPK11, MAPK13, MAPK14, MAPK8IP1, MAPK8IP2, MAPK9, MAPKAPK2, MAPKAPK5, MAPT, MARCHF4, MARCHF5, MARCHF6, MARCHF7, MARCHF9, MARCKS, MARF1, MARK2, MARS2,
MAST1, MAST3, MAST4, MATCAP1, MATCAP2, MAU2, MAX, MAZ, MBD5, MBLAC1, MBLAC2, MBOAT1, MBTD1, MBTPS1, MCAM, MCEE, MCFD2, MCL1, MCM7, MCRIP1, MCRS1, MCU, MCUR1, MDGA1, MDK,
MDM2, MDM4, ME1, MEAF6, MED13L, MED15, MED18, MED20, MED22, MED28, MEF2A, MEF2B, MEIG1, MEIS2, MEPCE, METTL1, METTL14, METTL18, METTL21A, METTL25, METTL25B, METTL26, METTL4, MEX3B, MEX3D,
MFAP1, MFAP3, MFSD12, MFSD6, MFSD8, MGAT5B, MIB1, MIB2, MICALL2, MICOS10, MICOS10-NBL1, MIDN, MIF4GD, MIIP, MIMS1, MINDY4, MIOS, MIPOL1, MIR1915HG, MITD1, MKLN1, MKRN2, MKRN3, MLH1, MLLT11,
MLLT6, MLX, MMP15, MMP24, MMS22L, MNAT1, MOGS, MON1A, MON2, MOSMO, MPC2, MPHOSPH10, MPI, MPV17L2, MRM1, MRM2, MRM3, MRPL1, MRPL13, MRPL14, MRPL15, MRPL16, MRPL17, MRPL20, MRPL3,
MRPL30, MRPL34, MRPL36, MRPL39, MRPL40, MRPL54, MRPL55, MRPS10, MRPS11, MRPS18B, MRPS33, MRPS35, MRPS5, MRPS6, MRRF, MRTO4, MSANTD3, MSH3, MSH4, MSH5, MSRB1, MSRB2, MST1R, MTBP, MTCH1,
MTCL3, MTF1, MTF2, MTFP1, MTFR1, MTIF2, MTMR14, MTOR, MTR, MTRF1L, MTRFR, MTX1, MUC1, MUC12, MUL1, MVB12A, MVK, MYBPC2, MYL12A, MYL5, MYL6, MYL6B, MYO1A, MZF1, N4BP2L2,
NAA40, NAA50, NAB2, NACAD, NACC1, NADK, NAF1, NAGLU, NALF1, NALF2, NAPEPLD, NBAS, NBEAL2, NBL1, NBPF1, NCAPD2, NCBP2AS2, NCLN, NCOA6, NDE1, NDRG2, NDRG3, NDUFA1, NDUFA2, NDUFA9,
NDUFAB1, NDUFAF4, NDUFAF6, NDUFB3, NDUFB5, NDUFB9, NDUFC2-KCTD14, NDUFS3, NDUFS5, NDUFS6, NDUFV2, NDUFV3, NECAB2, NECAP2, NECTIN2, NEDD1, NEDD4L, NEDD8, NEDD8-MDP1, NEFH, NEFM, NEK2, NEK3, NEK8, NEK9,
NELFCD, NEMP1, NENF, NET1, NEU1, NEUROD4, NFATC2, NFE2, NFE2L1, NFIL3, NFIX, NFKBIA, NFKBIE, NFYA, NFYC, NHERF1, NHSL3, NIF3L1, NIM1K, NIPAL1, NKAIN1, NKAPD1, NMBR, NME1, NME2,
NME7, NMI, NMNAT1, NMT1, NNT, NOC3L, NOC4L, NOCT, NOL8, NONO, NOP16, NOP53, NOP56, NOSIP, NPAS4, NPAT, NPDC1, NPHP4, NPHS1, NPPB, NPW, NQO1, NR1H2, NR2F2, NR2F6,
NR4A1, NR4A3, NR6A1, NRBP1, NRF1, NRSN2, NRXN2, NSG2, NSL1, NSMAF, NSUN2, NT5DC3, NTMT1, NTRK1, NTSR2, NUCKS1, NUDCD3, NUDT16L1, NUDT17, NUDT5, NUDT8, NUDT9, NUP133, NUP155, NUP210,
NUP214, NUP43, NUP54, NUP62, NUP93, NUP98, NXPH1, NXPH4, NYAP2, OAS3, OBSL1, OCA2, ODR4, OGA, OGDHL, OIP5, OLFM2, ONECUT2, OPRL1, OR14A16, OR1I1, OR2AT4, OR4D2, OR4F15, OR7G1,
OR7G3, OSBP2, OSBPL5, OSER1, OSGEP, OTOP2, OTUD1, OTUD5, OTULIN, OXLD1, OXSM, P2RX6, P2RY1, P3H3, P4HA2, PAAF1, PABPC1, PABPN1, PACSIN1, PACSIN3, PAFAH1B3, PAFAH2, PAGR1, PAICS, PALM,
PANK3, PANX1, PAOX, PAQR4, PARD6A, PARN, PARP12, PAX5, PAXIP1, PAXX, PBLD, PBRM1, PC, PCBP1, PCCA, PCDH1, PCDH8, PCF11, PCGF2, PCLAF, PCNT, PCSK1, PCSK9, PDCD10, PDCL3,
PDE11A, PDE2A, PDE3B, PDE4A, PDE4C, PDE6G, PDE7A, PDE8A, PDGFA, PDHX, PDIA6, PDK1, PDLIM7, PDPK1, PDSS2, PDXP, PDZD4, PDZK1IP1, PEAK1, PEBP1, PEBP4, PER3, PERM1, PEX11B, PEX13,
PEX3, PFDN2, PFKFB1, PFKL, PFN2, PGAP2, PGAP4, PGBD3, PGBD5, PGPEP1, PGRMC2, PGS1, PHC2, PHETA1, PHF1, PHF13, PHF19, PHF2, PHF20, PHF21A, PHGDH, PHIP, PHKA2, PHLDA2, PHTF1,
PI4KA, PIAS1, PICALM, PIDD1, PIGB, PIGBOS1, PIGC, PIGP, PIGW, PIH1D2, PIK3CB, PIK3R3, PIM2, PIPOX, PIR, PITPNA, PITPNB, PITPNC1, PITX3, PJA2, PKLR, PKM, PKMYT1, PKN2, PLA2G2C,
PLA2G4B, PLA2G4C, PLAG1, PLAGL2, PLCB3, PLEKHA3, PLEKHA4, PLEKHB2, PLEKHG2, PLEKHJ1, PLEKHM2, PLEKHO2, PLOD1, PLPPR2, PLVAP, PLXNB2, PLXNB3, PMPCA, PMVK, PNISR, PNKD, PNMA2, PNMT, PNO1, PNPLA7,
PNPO, PNPT1, PNRC2, POC1B, POC1B-GALNT4, POGLUT3, POLA1, POLD2, POLDIP3, POLE3, POLE4, POLG, POLH, POLM, POLR1A, POLR1B, POLR2H, POLR3A, POLR3D, POLR3GL, POLR3K, POLRMT, PORCN, POU2F1, POU3F1,
POU4F2, POU6F1, PPAT, PPCDC, PPFIA3, PPFIA4, PPIA, PPIE, PPIL3, PPIL6, PPIP5K2, PPM1E, PPM1F, PPM1J, PPM1L, PPM1N, PPP1CC, PPP1R13L, PPP1R14B, PPP1R18, PPP1R8, PPP1R9B, PPP2R1B, PPP2R2D, PPP2R5C,
PPP2R5E, PPP4R1, PPP5D1P, PPP6R1, PPT1, PPT2, PQBP1, PRAME, PRB2, PRCC, PRDM12, PREP, PREX1, PRICKLE3, PRIM1, PRIMPOL, PRKACB, PRKAG1, PRKAR1B, PRKCA, PRKCI, PRKCQ, PRLHR, PRMT5, PRMT6,
PRMT9, PRP4K, PRPF38A, PRPF38B, PRPF40A, PRPF6, PRR12, PRR13, PRR3, PRRG2, PRRT1, PRSS27, PRTFDC1, PRUNE2, PRXL2B, PRXL2C, PSCA, PSD, PSMA3, PSMB2, PSMB3, PSMB7, PSMC3IP, PSMD14, PSMD3,
PSMD5, PSMG2, PSPC1, PSRC1, PTCH1, PTCH2, PTGES3, PTGIR, PTH2, PTMA, PTMS, PTP4A2, PTPMT1, PTPN11, PTPN12, PTPN23, PTPRF, PTPRJ, PTPRN2, PTTG1, PURB, PURG, PUS10, PUS3, PUSL1,
PWP1, PWWP2A, PYGM, PYM1, PYROXD1, QNG1, QSER1, QSOX1, QTGAL, QTRT1, R3HDM1, RAB11FIP1, RAB21, RAB27A, RAB28, RAB2A, RAB33B, RAB34, RAB36, RAB39A, RAB41, RAB4A, RAB7B, RABIF, RAC1,
RAD17, RAD54L2, RAI14, RALA, RALGDS, RAN, RANBP3, RANBP9, RAP1B, RAP2C, RAPGEF6, RASA2, RASGRP4, RASL11A, RASSF7, RAVER1, RBBP4, RBBP5, RBBP7, RBIS, RBL1, RBM10, RBM15, RBM26, RBM28,
RBM3, RBM34, RBM38, RBM39, RBM4, RBM45, RBM4B, RBMXL1, RBP5, RC3H1, RCAN3, RCC1, RCC1L, RCL1, RCN3, RCOR1, RCOR3, RCSD1, RDH10, RDH8, RELB, RERE, RESP18, REST, REV3L,
REX1BD, REXO4, RFC2, RFK, RFX1, RFXANK, RGL1, RGL2, RGS5, RHAG, RHBDD3, RHBDF1, RHBDL1, RHOBTB3, RHOG, RICTOR, RIDA, RIF1, RIMBP3, RIMKLA, RINT1, RIOK2, RIPOR3, RMDN3, RMP64,
RNASEH1, RNF114, RNF121, RNF130, RNF139, RNF149, RNF157, RNF167, RNF182, RNF187, RNF207, RNF213, RNF215, RNF217, RNF31, RNF32, RNF38, RNF4, RNF41, RNF5, RNF6, RNFT1, RNFT2, RNPEP, RO60,
ROBO3, ROPN1L, RPA2, RPAP3, RPF1, RPH3A, RPL14, RPL15, RPL18, RPL18A, RPL22, RPL27A, RPL28, RPL3, RPL31, RPL32, RPL36A, RPL36A-HNRNPH2, RPL37, RPL39, RPL6, RPL7A, RPL7L1, RPL8, RPL9,
RPLP0, RPLP2, RPP25L, RPS13, RPS16, RPS18, RPS19, RPS27L, RPS28, RPS5, RPS6KC1, RPS8, RPSA, RPUSD1, RREB1, RRM2, RRM2B, RRP1B, RSF1, RSL1D1, RSPH14, RSPH4A, RSPRY1, RSRC1, RTEL1,
RTEL1-TNFRSF6B, RTL8A, RTN2, RTN4R, RTN4RL2, RTTN, RUNDC1, RUNDC3A, RXFP3, RXRA, RXRB, S100A11, S100PBP, SACK1E, SACM1L, SAMD10, SAMD3, SAMD4A, SAMD4B, SAP30L, SAPCD2, SAR1A, SAR1B, SART3, SASS6,
SBF1, SBK3, SBNO1, SCAF11, SCAF4, SCAMP5, SCAND3, SCAP, SCARB1, SCARB2, SCCPDH, SCD, SCFD2, SCG2, SCG3, SCGB2A1, SCGN, SCML2, SCN5A, SCN9A, SCO2, SCPEP1, SCRT1, SCRT2, SDAD1,
SDC3, SDCCAG8, SDE2, SDF2L1, SDHD, SDSL, SEC11A, SEC14L5, SEC22B, SEC31A, SEH1L, SELENOF, SELENOK, SELENOT, SELENOW, SELL, SEMA3B, SEMA4G, SENP6, SEPHS1, SEPSECS, SEPTIN11, SEPTIN7, SERINC5, SERPINB6,
SERPINH1, SERTAD1, SERTAD3, SETD5, SETD9, SEZ6, SEZ6L2, SF3B5, SFPQ, SFT2D3, SFTA2, SGK3, SGSM1, SGSM2, SGTB, SH2B2, SH2D2A, SH2D4B, SH3BP5, SHC1, SHOX2, SIAH2, SIGLEC6, SIK3, SIN3A,
SINHCAF, SIPA1, SIRT1, SIRT4, SKA2, SKIC2, SKIL, SLBP, SLC10A3, SLC10A7, SLC12A1, SLC12A2, SLC12A9, SLC16A5, SLC17A5, SLC17A6, SLC17A7, SLC18B1, SLC1A4, SLC20A1, SLC22A23, SLC25A1, SLC25A10, SLC25A12, SLC25A13,
SLC25A21, SLC25A3, SLC25A39, SLC25A40, SLC25A51, SLC25A6, SLC26A11, SLC26A8, SLC27A1, SLC27A4, SLC29A2, SLC2A1, SLC30A1, SLC30A6, SLC35A2, SLC35A5, SLC35B3, SLC35E2A, SLC35F1, SLC35F2, SLC35G2, SLC36A4, SLC38A10, SLC38A5, SLC38A6,
SLC39A14, SLC39A3, SLC39A6, SLC3A2, SLC40A1, SLC41A1, SLC44A1, SLC49A4, SLC4A1AP, SLC4A8, SLC5A11, SLC5A3, SLC5A5, SLC66A1, SLC68A1, SLC6A19, SLC6A5, SLC75A1, SLC8A2, SLC9A5, SLC9A6, SLC9A8, SLF1, SLK, SLX4,
SLX4IP, SMAP2, SMARCC2, SMARCD1, SMCHD1, SMCO1, SMCO4, SMG7, SMG8, SMIM1, SMIM10, SMIM10L1, SMIM12, SMIM20, SMIM41, SMIM7, SMPD3, SMYD2, SMYD5, SNAI1, SNAI3, SNAP25, SNAP29, SNAPC2, SNAPC5,
SND1, SNF8, SNN, SNPH, SNRNP27, SNRPA, SNRPB, SNRPD2, SNRPE, SNUPN, SNX13, SNX17, SNX29, SNX4, SNX8, SOCS3, SON, SORT1, SOX12, SOX18, SP4, SP5, SP8, SPACA6, SPAG8,
SPAG9, SPATA1, SPATA2, SPATA31H1, SPDYC, SPINDOC, SPIRE2, SPN, SPOCD1, SPOPL, SPPL2B, SPPL3, SPRED1, SPRR2A, SPRY1, SPRY3, SPSB2, SPTA1, SPTBN2, SPTBN4, SQLE, SRD5A1, SREK1IP1, SRF, SRGAP3,
SRM, SRP54, SRP72, SRP9, SRPK1, SRRD, SRRM2, SRRM3, SRRM4, SRRM5, SRSF11, SRSF3, SRXN1, SS18, SSBP1, SSBP2, SSBP4, SSH1, SSMEM1, SSX2IP, ST3GAL4, ST6GAL1, ST7, STAG1, STAR,
STARD3NL, STARD4, STAT1, STEAP3, STIM1, STK25, STK32C, STK35, STK4, STK40, STMN1, STMN2, STMN3, STOM, STRN, STT3B, STX16, STX16-NPEPL1, STX18, STX2, STXBP3, STXBP5L, SUCO, SUGP2, SULT2B1,
SUMF1, SUOX, SUPT16H, SUPT3H, SUPT7L, SURF4, SURF6, SUSD1, SUSD3, SUV39H2, SVBP, SVOP, SWSAP1, SYAP1, SYCP2, SYCP2L, SYF2, SYN1, SYNC, SYNGAP1, SYNJ1, SYP, SYPL2, SYT14, SYT5,
SYT6, SYT7, SZT2, TAB1, TAF10, TAF11, TAF12, TAF1A, TAF1B, TAF2, TAF5L, TAGLN2, TAL1, TAOK1, TAP1, TARS2, TASOR2, TATDN1, TATDN3, TAX1BP1, TBC1D10A, TBC1D10B, TBC1D10C, TBC1D17, TBC1D31,
TBCB, TBCC, TBCE, TBCK, TBKBP1, TBX6, TBXA2R, TCAIM, TCEA1, TCEANC2, TCF12, TCF3, TCP11L2, TDP2, TDRD7, TEAD2, TEAD3, TEC, TEDC2, TENT2, TENT5B, TERB2, TESPA1, TEX261, TEX9,
TFAM, TFAP4, TFB1M, TFB2M, TFIP11, TFR2, TGFB2, TGFB3, TGIF2, TGOLN2, TGS1, THAP7, THAP9, THEM4, THG1L, THOC1, THOC6, THRAP3, THRB, THSD8, THUMPD2, TICAM2, TIGD3, TIGD5, TIMCC,
TIMM17A, TIMM17B, TIMM21, TIMM44, TIMM50, TIMM8B, TIMP1, TINCR, TIPE1, TJP3, TK2, TKT, TLCD1, TLCD3B, TLCD4, TLCD4-RWDD3, TLE2, TLE6, TLR5, TM2D1, TM4SF19, TM9SF4, TMA16, TMC6, TMC8,
TMCC1, TMCO1, TMED1, TMED7, TMEM120B, TMEM127, TMEM129, TMEM143, TMEM145, TMEM147, TMEM14C, TMEM151A, TMEM161A, TMEM161B, TMEM164, TMEM167B, TMEM168, TMEM170B, TMEM179, TMEM181, TMEM182, TMEM186, TMEM200A, TMEM204, TMEM209,
TMEM225B, TMEM234, TMEM242, TMEM247, TMEM248, TMEM258, TMEM263, TMEM267, TMEM41A, TMEM41B, TMEM43, TMEM50B, TMEM60, TMEM63A, TMEM74B, TMEM79, TMEM87A, TMEM8B, TMEM97, TMEM98, TMTC3, TMUB1, TNFRSF10A, TNFRSF1A, TNFSF9,
TNKS2, TNNI3, TNR, TNRC18, TNS2, TOB1, TOMM40, TOMM5, TOMM6, TOMM70, TOP2B, TOP3A, TOP3B, TOR4A, TP53BP2, TP53INP1, TPH2, TPMT, TPR, TPRA1, TPX2, TRAF2, TRAF5, TRAFD1, TRAK1,
TRAP1, TRAPPC10, TRAPPC12, TRAPPC14, TRAPPC2, TRAPPC2B, TRAPPC3, TRAPPC4, TRAPPC9, TRIB1, TRIB2, TRIM25, TRIM33, TRIM39, TRIM4, TRIM41, TRIM44, TRIM56, TRIM58, TRIM63, TRIM67, TRIM69, TRIM7, TRIP10, TRIP13,
TRIP4, TRIR, TRMT112, TRMT13, TRMT2A, TRMT5, TRNAU1AP, TRPC7, TRPM3, TRPM4, TRPM7, TRPT1, TRUB2, TSACC, TSC22D4, TSEN54, TSLIG3B, TSN, TSPAN10, TSPAN31, TSPOAP1, TTC13, TTC14, TTC21A, TTC21B,
TTC3, TTC31, TTC7A, TTC9B, TTC9C, TTF1, TTI2, TTL, TTLL11, TUBA4B, TUBB4A, TXLNG, TXN, TXNDC12, TXNRD2, TYK2, TYMS, TYW3, TYW5, UBAC1, UBALD1, UBAP2L, UBASH3A, UBE2D3, UBE2G2,
UBE2I, UBE2J1, UBE2J2, UBE2L6, UBE2N, UBE2Q1, UBE2Q2, UBE2QL1, UBE2S, UBE2V2, UBE2Z, UBE3B, UBE4B, UBFD1, UBQLN4, UBR3, UBR4, UBR5, UBTD1, UBXN10, UCHL5, UCN, UCP2, UCP3, UEVLD,
UFD1, UFSP1, UNC13A, UNC13D, UNC50, UNC5A, UNC80, UPF2, UPF3A, UPP2, UQCC1, UQCR10, UQCR11, UQCRH, URB2, UROD, UROS, USF1, USH1G, USP13, USP15, USP28, USP3, USP30, USP37,
USP38, USP42, USP46, USPL1, UTP15, UTP18, UTP23, UTP3, UTP4, VAMP3, VANGL1, VARS2, VAV1, VCL, VDAC2, VEZT, VGF, VILL, VIM, VIP, VIPR2, VPS11, VPS13B, VPS13C, VPS37B,
VPS37D, VPS52, VPS54, VRK3, VSIG10L, VSTM2L, VTA1, VTI1A, VTN, VWA1, VWA5A, VWA5B2, VWA7, VWC2L, VWDE, WASL, WBP4, WDR1, WDR11, WDR24, WDR31, WDR33, WDR37, WDR48, WDR53,
WDR59, WDR75, WDR76, WDR83, WDR90, WFIKKN1, WHR1, WIPF3, WIZ, WNK1, WNT7B, WRAP53, WSB1, WSB2, WSCD2, XIAP, XKR7, XKR9, XPNPEP1, XPO1, XPO5, XRCC3, XRN2, XRRA1, YARS1,
YBEY, YBX1, YDJC, YES1, YIF1A, YIF1B, YIPF7, YJU2, YME1L1, YOD1, YPEL1, YPEL3, ZBED11, ZBED4, ZBED6, ZBTB14, ZBTB22, ZBTB26, ZBTB32, ZBTB35, ZBTB37, ZBTB42, ZBTB5, ZBTB7B, ZC3H10,
ZC3H11A, ZC3H13, ZC3H15, ZC3H18, ZC3H7A, ZC3H8, ZC3HC1, ZCCHC17, ZCCHC24, ZCCHC7, ZCWPW1, ZCWPW2, ZDHHC12, ZDHHC17, ZDHHC24, ZDHHC3, ZDHHC6, ZDHHC7, ZDHHC8, ZFAND3, ZFP36, ZFP36L1, ZFP62, ZFP69, ZFP91,
ZFP91-CNTF, ZFP92, ZFPL1, ZFPM1, ZFR, ZFR2, ZFYVE16, ZFYVE27, ZG16B, ZKSCAN2, ZKSCAN3, ZKSCAN4, ZMIZ1, ZMPSTE24, ZMYM3, ZMYND11, ZNF10, ZNF106, ZNF146, ZNF16, ZNF165, ZNF18, ZNF19, ZNF215, ZNF217,
ZNF221, ZNF239, ZNF263, ZNF274, ZNF275, ZNF276, ZNF280A, ZNF280B, ZNF300, ZNF319, ZNF321P, ZNF326, ZNF335, ZNF33A, ZNF33B, ZNF341, ZNF343, ZNF367, ZNF394, ZNF398, ZNF408, ZNF414, ZNF425, ZNF460, ZNF48,
ZNF490, ZNF501, ZNF507, ZNF562, ZNF564, ZNF574, ZNF576, ZNF579, ZNF580, ZNF581, ZNF585B, ZNF598, ZNF620, ZNF621, ZNF622, ZNF628, ZNF639, ZNF641, ZNF646, ZNF654, ZNF655, ZNF668, ZNF669, ZNF696, ZNF697,
ZNF70, ZNF700, ZNF709, ZNF710, ZNF726, ZNF74, ZNF764, ZNF770, ZNF771, ZNF780A, ZNF785, ZNF816, ZNF821, ZNF83, ZNF837, ZNF891, ZNFX1, ZNHIT1, ZNRF1, ZNRF3, ZPR1, ZSCAN12, ZSCAN22, ZSCAN25, ZSCAN29,
ZSCAN30, ZSCAN4, ZSCAN9, ZSWIM7, ZWILCH, ZYG11B, ZYX

Transcription factor: MIER1 (MIER1 transcriptional regulator)
